Organism: Homo sapiens
Source: Enrichr library PFOCR Pathways 2023
Set type: genes read from a pathway figure of a published paper
Resource: https://pfocr.wikipathways.org/

Genes (13):
- GRB2 (growth factor receptor bound protein 2)
- IL10 (interleukin 10)
- JAK1 (Janus kinase 1)
- JAK2 (Janus kinase 2)
- JAK3 (Janus kinase 3)
- PTPN11 (protein tyrosine phosphatase non-receptor type 11)
- SHC1 (SHC adaptor protein 1)
- SOS1 (SOS Ras/Rac guanine nucleotide exchange factor 1)
- STAT1 (signal transducer and activator of transcription 1)
- STAT3 (signal transducer and activator of transcription 3)
- STAT4 (signal transducer and activator of transcription 4)
- TRAF6 (TNF receptor associated factor 6)
- TYK2 (tyrosine kinase 2)

Gene list: PMC5927619 F1
Study: PMC5927619
